Therapeutic Target Database, clinical trial target

Drugs by highest clinical status
Phase 3: TroVax
Phase 2/3: Naptumomab estafenatox (immunomodulator)
Phase 1/2: CV-9201
Phase 1: PF-06263507; GEN1044
Preclinical: IM1240
Terminated: Anatumomab mafenatox

Function: May function as an inhibitor of Wnt/beta-catenin signaling by indirectly interacting with LRP6 and blocking Wnt3a- dependent LRP6 internalization.
Synonyms: Trophoblast glycoprotein; TPBG
Gene: TPBG
Target: Oncotrophoblast glycoprotein 5T4 (TPBG)
